Organism: Homo sapiens
Source: DisGeNET, all sources
Class: Finding

Score 0.1 to 0.3 (26):
- ATP7A (ATPase copper transporting alpha)
- BGN (biglycan)
- RUNX2 (RUNX family transcription factor 2)
- FGFR2 (fibroblast growth factor receptor 2)
- FLNA (filamin A)
- HOXD13 (homeobox D13)
- IDUA (alpha-L-iduronidase)
- LMNA (lamin A/C)
- MSX2 (msh homeobox 2)
- TBX5 (T-box transcription factor 5)
- TBX3 (T-box transcription factor 3)
- TWIST1 (twist family bHLH transcription factor 1)
- NAA10 (N-alpha-acetyltransferase 10, NatA catalytic subunit)
- DCHS1 (dachsous cadherin-related 1)
- TRIP11 (thyroid hormone receptor interactor 11)
- FIG4 (FIG4 phosphoinositide 5-phosphatase)
- ZMPSTE24 (zinc metallopeptidase STE24)
- SRCAP (Snf2 related CREBBP activator protein)
- B4GALT7 (beta-1,4-galactosyltransferase 7)
- FBXL3 (F-box and leucine rich repeat protein 3)
- DYNC2LI1 (dynein cytoplasmic 2 light intermediate chain 1)
- BCOR (BCL6 corepressor)
- XYLT1 (xylosyltransferase 1)
- PORCN (porcupine O-acyltransferase)
- FAT4 (FAT atypical cadherin 4)
- RSPO2 (R-spondin 2)

Disease: Short clavicle
UMLS: C0426807
